Organism: Rattus norvegicus
Source: miEAA, miRWalk GO mature

microRNAs (2):
- rno-miR-221-3p
- rno-miR-222-3p

microRNA set: GO0071285 cellular response to lithium ion
